MIR6775 (Homo sapiens): relations recorded in curated interaction databases

MIR6775 interacts with TRIM25 (BioGRID) [PMID 29117863].